# negative regulation of mucus secretion (GO:0070256)

Organism: Rattus norvegicus
Source: miEAA, GO Annotations indirect mature

microRNAs (3):
rno-miR-150-5p rno-miR-290 rno-miR-342-3p
